Organism: Homo sapiens
Source: DSigDB
Evidence: ChEMBL activity

Targets (14):
- ALDH1A1 (aldehyde dehydrogenase 1 family member A1): Potency 28183.8 nM
- BAZ2B (bromodomain adjacent to zinc finger domain 2B): Potency 50118.7 nM
- CBX1 (chromobox 1): Potency 35481.3 nM
- CDK5 (cyclin dependent kinase 5): AC50 5559.0 nM
- CDK5R1 (cyclin dependent kinase 5 regulatory subunit 1): AC50 5559.0 nM
- CYP3A4 (cytochrome P450 family 3 subfamily A member 4): AC50 19952.6 nM
- DRD1 (dopamine receptor D1): Potency 5173.2 nM
- EHMT2 (euchromatic histone lysine methyltransferase 2): Potency 1500.3 nM; Potency 3548.1 nM
- FEN1 (flap structure-specific endonuclease 1): Potency 18887.6 nM
- HIF1A (hypoxia inducible factor 1 subunit alpha): Potency 12589.3 nM
- HSD17B10 (hydroxysteroid 17-beta dehydrogenase 10): Potency 3162.3 nM; Potency 12589.3 nM; Potency 199.5 nM
- MAPT (microtubule associated protein tau): Potency 7943.3 nM
- MPHOSPH8 (M-phase phosphoprotein 8): Potency 56234.1 nM
- POLB (DNA polymerase beta): Potency 11220.2 nM

Compound: SB 415286
